Pogostemon cablin: curated Gene Ontology annotations
Source: UniProt-GOA
Evidence codes: IDA direct assay

sesquiterpene synthase activity (molecular function, GO:0010334)
- Q49SP7 (Gamma-curcumene synthase): enables, IDA PMID:16970904
- Q49SP4 (Germacrene D synthase 1): enables, IDA PMID:16970904
- Q49SP5 (Germacrene A synthase): enables, IDA PMID:16970904
- Q49SP6 (Germacrene D synthase 2): enables, IDA PMID:16970904

farnesyl diphosphate metabolic process (biological process, GO:0045338)
- Q49SP7: involved in, IDA PMID:16970904
- Q49SP4: involved in, IDA PMID:16970904
- Q49SP5: involved in, IDA PMID:16970904
- Q49SP6: involved in, IDA PMID:16970904

sesquiterpene biosynthetic process (biological process, GO:0051762)
- Q49SP7: involved in, IDA PMID:16970904
- Q49SP4: involved in, IDA PMID:16970904
- Q49SP5: involved in, IDA PMID:16970904
- Q49SP6: involved in, IDA PMID:16970904
